Organism: Homo sapiens
Source: Enrichr library Rummagene transcription factors
Set type: gene sets mined from supplementary tables of open-access papers
Resource: https://rummagene.com/

Genes (40):
ADGRG1, AFF2, ANKRD12, BCAN, CHST3, EGFR, EPS15, FBLN1, FOXK2, GNAQ, GSE1, ITPR1, JUN, LPP, LRRFIP1, LTBP4, LUZP1, MACF1, MAGI1, MAP3K13, MBP, MICAL2, NEDD4L, PDZD2, PPM1A,
RGL1, SEC22B, SH3KBP1, SLCO3A1, SPG7, TEAD1, TNRC18, TPD52, TRIO, TYW1, TYW1B, UBE2I, VSIR, XYLT1, ZBTB20

Set: PMC4090731-bjc2014262x1.xls-Sheet1-CaSig3-HSF1 Negative HSF1
Study: PMC4090731
